microRNA set: Highly expressed in Unrestricted somatic stem cell
Species: Homo sapiens
Database: miEAA, Cellular miRNAome Highly expressed mature

microRNAs (12):
- hsa-miR-26a-5p
- hsa-miR-22-3p
- hsa-miR-21-5p
- hsa-let-7i-5p
- hsa-miR-181a-5p
- hsa-miR-27a-3p
- hsa-miR-100-5p
- hsa-miR-143-3p
- hsa-miR-127-3p
- hsa-let-7f-5p
- hsa-miR-146a-5p
- hsa-let-7a-5p
